Transcription factor: Kmt2b (lysine (K)-specific methyltransferase 2B) (part 4 of 5)
Species: Mus musculus
Database: TFLink, small- and large-scale evidence

Targets, continued:
Prr3, Klhl28, B4galnt3, Cdv3, Adgrl3, Barx1, Itgb1, Sox30, Csnk1a1, Gprc5c, Rbl2, Upp2, Slc30a7, Ift74, Slc35b3, Akr1b10, Sct, Chst8, Dab2ip, Pdzd2, Itga6, Gtf2f2, Dpf3, Grpel1, Grhl3,
Ubqln4, Zfp184, Pecam1, Bmyc, Chp1, Mospd3, Snx8, Riox1, Cd38, Dynlrb2, Zbtb33, Prr15l, Ldhd, Ccdc15, Rnaset2b, Clpsl2, Cebpg, Dnaaf3, Nat8f4, Pcgf1, Ldoc1, Armcx2, Garem1, Ercc6, Sema6b,
Fut10, Itpk1, Klhl10, Ocm, Pex6, Ppp1r1b, Arhgap15, Jmjd4, Cad, Ppp2r2a, Epha1, Rpl14, Timm8a2, Grb7, Ddost, Tnfrsf11a, Cert1, Hs6st2, Fdx1, Taf4b, Tpcn1, Adm, Trpc3, Tspan11, Rsl24d1,
Syt9, Ccr9, Ltbp1, Spast, Zfc3h1, P4ha3, Alg9, Ptprr, Thg1l, Erich2, Bend3, Ywhaq, Radil, Thoc1, Serp1, Rragc, Morc1, Rusf1, Siva1, Rtf2, Taz, Trim21, Serinc5, Pigk, Ngp,
Aggf1, Aplf, Eya4, Bmp1, Arsb, Osbpl2, Nol6, Selenoi, Ggnbp1, Itgb2, Slc5a11, Mrpl47, Btf3l4, Slc14a1, Wnt3a, Cks1b, Atp5f1e, 2410137M14Rik, Gin1, Lrch2, Dlgap3, Nkd2, Skp2, Pou2f2, Ccnd3,
Mapk6, Uty, Fmr1nb, Tcf24, Vdac3, Sema6c, Dysf, Ksr2, Thap2, Efr3b, Uggt2, Lsm14b, Cops4, Tenm4, Fthl17f, Inppl1, Gm14403, Slc25a28, Gk5, Faxc, Fmo1, Zfp947, Ubp1, Gars1, Sack1e,
Tmem98, Zfx, Frat1, Cdr2, Cdc20b, Timm10, Scyl1, Ift25, Uba6, Mrtfa, Ccdc85b, Peak1, Olr1, Casq1, Mief2, Plek2, Fam13b, Slc10a3, Ammecr1l, Rab36, Cd72, Ebi3, Grm8, Rab1a, Trafd1,
Sdhaf2, Phospho2, Mapk1, Rbms3, Dach2, Hlf, Rpf1, Exosc7, Fign, R3hdm2, Myl12b, Serpinf1, Phyhd1, Rfx3, Med30, Prdm11, Grip2, Sox21, Lrr1, Rps14, Rnf38, Commd2, Angptl8, Ctnnal1, Zfp949,
Pdp1, Gsto1, Nip7, 1700020N01Rik, Polr1f, Pax1, Slc12a9, Nol8, Zbtb37, Ube3a, Ifi44l, Dcun1d4, Dgkd, Ak5, Fam133b, Rlim, Serf2, Fry, Tpst1, Dnase1l3, Atp2b1, Wdr55, Gabrb1, Mettl13, Or1ab2,
Ubxn8, Dock9, Ppp2r3c, Prrc2b, Vgll4, Eif2b1, Kansl3, Klhl32, B4galt1, Rbm42, Specc1, Bckdha, Kdm1a, Nmnat1, Ubn2, Ahcyl1, Upf3b, Dcaf1, Pdcd7, Ganc, Utf1, Ccdc92, Ranbp3, Htr5a, Chst14,
Ccdc32, Aagab, Dkk3, Runx1t1, Lrrc57, Chchd2, Rfx5, Apobec2, Trav3-1, Asph, Eif2a, Cpne3, Tpst2, Olfm5, Capzb, Peg12, Iftap, Tmem106b, Plcd3, Dgkk, Polr1a, Polr2f, Ppp1r3b, Pip5k1a, Clpx,
Slc35f2, Nkx1-1, Spint2, Gpr68, Ctnna3, Ccdc28a, Myocd, St3gal6, Rb1cc1, Dek, Gskip, Atad2, Slc8a3, Spata22, Slc9a8, Msantd3, Tshr, Zfp40, Cpt2, Cdk1, Gm37240, Tmem215, Socs6, Rffl, Thyn1,
Junb, Sspo, Pcdha3, Camk1d, Wif1, Gabpb1, Cog2, Fgfr3, Tigd2, Kdm3a, Pgm3, Prlhr, Knl1, 9030624G23Rik, Fn3k, Urb1, Kiaa0100, Fam180a, C1galt1, Gng12, Ccdc9, Npy4r, Rps3a1, Park7, Mrpl33,
Hpd, Zfp148, Mast1, Gnpda1, Tra2a, Acss1, Slc22a23, Nrgn, Ccar2, Hes6, Nmnat3, Gm128, Fam149a, Tomm22, Fads3, Bcl11b, Parvg, Rpl7l1, Tm4sf1, Prdm2, Pck2, Kcnt2, Slc25a25, Ssr3, Acap1,
Npr3, Elavl1, Tmem109, Dennd5a, Mrpl32, Acp2, Fan1, Inava, Fchsd1, Ca5b, Cnot8, Ndufa10, Tmem150c, Mafb, Olfm1, Sft2d1, Morc2a, Tent2, Uchl1, Tmed9, Fam111a, Efna3, Orc1, Adcyap1r1, Cltb,
Slc43a1, Zfp819, Cacna1b, Gcfc2, 2310033P09Rik, Tomm40l, Prr32, Fam13c, Sco2, Zfp985, Gnl2, Lmo1, Gpr156, Manea, Cmtm5, Tmem178, Lrrc14, Nova1, Rnpep, Ghr, Glis2, Ubl5, Myl6, Prex1, Pam,
Adcy4, Mvk, Tmem19, Sufu, Trip13, Mall, Asic2, Arpp19, Med31, Maml2, Sez6l, Prdm6, Lhfpl2, Cacnb3, Sall4, Cfdp1, Prss8, Gbp9, Ube2d1, Rab27a, Fsd1, Tsc2, Rassf8, Cdkn2a, Oxa1l,
Acp1, Prelid1, Dusp13, Igf2bp1, Arid2, 2310009B15Rik, Vangl1, Foxn3, Dpep1, Znrf3, Hax1, Egfl7, Npat, Sec23b, Lrch3, Gm9922, Lss, Ica1, Zbed3, Paqr3, Mdc1, Cox7a2l, Pih1d2, Dpm3, Rtn4r,
Cisd3, Pfkfb3, Fgf8, H2bc21, Dguok, Kcnc4, Masp1, Zscan29, Dock6, BC024139, Sfta2, Slc11a2, Cntnap2, Cap1, Cd27, Bclaf1, Sfrp5, Mcts1, Map2k6, Nubp2, Cd200r1, Chrna1, Tmem14a, Abitram, St8sia6,
Dnal4, Slc2a3, Ggn, Tacr1, Tnc, Acox3, Tbpl1, Adamts9, Mageb3, Zfp407, Zfp1006, Habp4, Pkdrej, Tbl1xr1, Slc25a31, Togaram1, Zfp933, Zdhhc19, Ssbp1, Zbed6, Tril, Itgb7, Ogg1, Rpl28, Zcchc14,
Gpr171, Prr23a1, Slc60a2c, Trappc14, Ano5, Mrpl22, Asb8, Cipc, Ttk, Neu2, Vipr2, Fads6, Lrfn1, Calb2, Ssc4d, Wwc1, Tceal8, Pdk3, Pcyox1l, Glt1d1, Ttc21b, Cxxc1, Rasl10a, Sp1, Dpp4,
Hacd3, Tead2, Xylt2, Synm, Wipi2, Acsl4, Ppp1r9a, Slc31a1, Wdr54, Myd88, Limk2, Ube2w, Rab3c, Kyat3, Nelfb, Hdac10, Ubxn1, Arpc1a, Acadvl, Dctn2, Aldoa, Gatad1, Alkbh7, Cavin1, Ar,
Yeats2, Thsd7a, Leo1, Hps6, Llgl1, Htra4, Herc3, Mtnd4, Hells, Slc16a1, Atp9a, Ube2q2l, Polr3c, Trmt61a, Slc50a1, Lmo2, Nmi, Etaa1, Bcat2, Ifit2, Cmtr1, Lyplal1, Foxo6, Map3k12, Arl6,
Oard1, Rcn3, Ptpn2, Hoxd9, Cr1l, Stt3a, Tcp11l2, Tmem39b, 1700020L13Rik, Lsm12, Dusp22, Adgra2, Zc3h13, Pdrg1, Pdcd2l, Larp4, Tsc22d4, Cbr2, Olig2, Brsk2, Ntrk2, Atp11c, Snap47, Exosc2, Cpped1,
Tmigd1, Bmp8a, Slc23a4, Elovl7, Pros1, Btnl10, Rasgrf1, Pcdhgb7, Zbtb42, Greb1l, Samtor, Mnt, Hycc2, Nop14, Rpl7, Patz1, Klhl25, Eral1, Nars1, Zfp959, Pcdhga11, Aldh6a1, Bri3, Arl5c, Rad54l2,
Pex26, D3Ertd751e, Wars2, Zxdc, Smim20, Ston2, Rgl2, Washc2, Fh1, Ssr2, Cd81, Camkv, Slc2a5, Med21, BC106179, Abl2, Eno4, Taf1a, Chgb, Tmem168, Bzw1, Pole2, Usp32, Shc1, Gorasp2,
Osgin2, Paqr8, Agap1, Btbd16, Slc38a4, Mrpl1, Ppp1r13b, Txndc9, 1700018B08Rik, Acot12, Tuba4a, Ogfod2, Cspg4b, Cadm3, 8030441M13Rik, Ppp1r3f, Mrps35, Gm21863, Dusp9, Capn15, Fam76b, Galm, Hsdl1, Zrsr2, Etv1,
Zbp1, Oscp1, Mitd1, Cldn12, Nckap1, Abcb1b, Klhl21, Kars1, Fig4, Cd2bp2, Plekho2, Gatad2b, Nemp1, Stac, Lrrc69, Rpap2, Xntrpc, Pias4, Mpo, Ubfd1, Rnf34, Gpc5, Nt5m, Antxr1, Rnf11,
Septin1, Pygl, Sema3f, Zfp61, Tiparp, Smim30, Atosa, Frem2, Ptf1a, Sema4d, Dtx1, Ttc5, Ucp2, Nhej1, Imp4, Ca8, Ppox, Atg12, Aldh9a1, Awat2, Raver2, Akap7, Eva1b, Comtd1, Pdzd11,
Erlin1, Gdi1, Snx31, Pitpnm3, Zfhx3, Hsf5, Tfdp1, Snhg16, Cdkl2, Ddias, Plekha5, Shq1, Rpl36a, A130057D12Rik, Snf8, Mgat4e, Pabpc4, Sike1, Zfp3, Ephx3, Mrc2, Zcchc2, Gpr146, Prc1, Tmem229a,
Dclk2, Loxl4, Apmap, Izumo1, Gm10840, Urah, Helt, Nrdc, Eml4, Cnih1, Cpxm1, Fam171a1, Smim12, Tmeff1, H2bc27, Eya2, Ccser1, Gm4491, Trappc12, Zfp90, Slirp, Wdr12, Pus3, Smarca5, Actl6a,
Mgrn1, Ccndbp1, H1f8, Tlr3, Lamtor4, Emilin1, Cmtm8, Gm9961, Aph1c, Nppc, Airim, Zap70, Lmx1a, Glp1r, Bean1, Spon1, Aebp1, Pfkp, Arf2, Fut2b, Dnajc21, Cox6a1, Id3, Usp2, Arrb2,
Hmgn1, Kdsr, Gm27029, Zbtb10, Ilf2, Frmpd4, Scly, Prkdc, Kif1a, Map7, Crkl, Slc4a4, Apol6, Serpinb1a, Matk, Unc13c, Stard3nl, B9d1, Plin2, Clec14a, Igtp, Rem2, Traf3ip2, Gm7008, Pex13,
Actl6b, Chrne, Ndufaf4, Gm2a, Rack1, Lpcat1, Enthd1, Fgf17, Pacsin3, H2bc3, Mcm8, Atp2b2, Lrrc49, Arpp21, Paxx, Mtln, Trex1, Arl16, Kpna6, Cstdc2, Gpr75, Cnot3, Lgals3bp, Cfap74, Nherf1,
Atp4a, Crebrf, Gbp2, Gm20449, Atxn2l, Msh3, Polr3h, Ccnd1, Ankrd44, Apcdd1, Slc35f5, Zfp169, Tmem38a, Dcun1d5, Foxa3, Ube3b, Phf24, Nubp1, Evpl, Pon2, 5730507C01Rik, Ifnar2, Adm2, Fbxo11, Arhgef10l,
Tas1r1, Gdap1l1, Eid1, Trak2, Scfd2, Syce1l, Irf2bp1, Qtrt1, Gpr27, Rrp1b, Tmem170, Aga, Foxg1, Myo1g, Sh3tc2, Mif4gd, Lrrfip1, Zfp579, Crispld2, Mga, Slc7a6, Nkap, Fzd3, Trbv23, Gm8237,
Gjb4, Gstt2, Magi2, Hmmr, Cyp1a1, Tmem25, Ppme1, Gm5627, Gemin7, Anxa3, Asl, Snapc1, L1td1, Kcnq4, Smc6, Lrtm1, Fabp4, Tmco6, Jph1, Vat1l, Gchfr, Ppm1b, Gm17268, Lca5l, Gm28051,
Myo9a, Srsf7, Atp10a, Stx16, Aebp2, Slc38a8, Cdc42bpa, Ccdc12, Vps33a, Coro2a, Nrm, Tspan12, Pnliprp1, Klhl13, Trpm2, Gli2, Gab1, Ppt2, Nos1, Plcb4, Scyl3, Irgq, Gm42878, Dhx40, Abhd2,
Pih1d1, Luc7l3, Depdc5, Jak3, Snx9, Birc2, Plppr1, Gla, Odad4, Pmm2, Ccdc77, Xrcc4, Rps12, Rax, Cdk20, Tmem201, Tab2, Trim65, Sp5, Acsl3, Rprd1a, Zgpat, Vma12, Ccdc117, Crim1,
Dennd1c, Ubash3b, Amotl2, Rccd1, Ribc1, Tecr, Mus81, Slc44a2, Jakmip1, Tll1, Mcidas, Paqr5, Tmem231, Lingo1, Spidr, Snx2, Plekhg6, Adgrb3, Lamtor5, Thbs3, Plpp5, Tfb2m, Id4, Nhsl1, Zfp512,
Zfp972, Catsperd, Cldn1, Eif1, Slx4, Ipmk, Swap70, Synpr, Rspo4, Myrip, Tcp11, Dnajc3, Kif26a, Pmm1, Irak3, Khk, Atp11a, Nipsnap3b, Brd2, Ggnbp2, Supt6, Ubd, Rab33b, Rnf213, Slc12a5,
Pde4dip, Dtx3, Abcc10, Arhgap29, Rras2, Appl1, Tmem63b, Ptgr3, Hectd4, Draxin, Sh3pxd2b, Dido1, Htr7, Ap5b1, Btbd6, Aim2, Dnttip2, Mmel1, Kbtbd13, Hdc, Ube2t, Depp1, Midn, Atxn1l, Cacna2d3,
Nupr1, Topbp1, Bcs1l, Marchf5, Gm20431, Apool, Rbm18, Pbx3, Aar2, Phf20, Prodh, Sar1b, Zfp853, Vwa2, Acad11, C1ql2, Mettl5, Trim80, Tank, Nalf1, Ankrd39, Dlec1, Acoxl, Apex2, Icam4,
Tbce, Tbx3, Atg10, Gsn, Rce1, Gpank1, Uhrf2, Hcar1, Tlr12, Ost4, Pfkl, Zfp85, Nde1, Mtm1, Hspb9, Marveld1, Atp5po, Hdac7, Pcdh12, Dok5, Fbxo3, Suclg1, Daxx, Wdr26, Borcs7,
Slc25a5, Dbn1, Usp31, Usp22, Sulf1, Mturn, Slc25a13, Gsg1, Igsf11, Kdelr3, Flnb, Trap1, Tmem131, Prpf40b, Dnajc9, Pdzd9, Gm21969, Ndufs1, Cspp1, Sntb1, Hadha, Pak1ip1, Ddr1, Ssbp3, Rab11b,
Atp12a, Ifi44, Plekhh2, Pola1, Gpat2, Pcdhb17, Camk2b, Fyb1, Prrc2a, Pgghg, Abt1, Fbxo32, Dhx16, Dnajc13, Nars2, Ptgir, Abcb6, Tpmt, Coq10a, Tmc6, Sema4g, Nudt3, Vezt, Slc25a12, Pdha1,
Slain1, Kcnh5, Shisa5, Elob, Phf6, Garin5b, Tomm20, G6pc3, Arl3, Hcfc1, Csf1r, Ogfr, Eif2ak3, Phip, Mon1a, Fbln1, Kri1, Kcns3, Wdr70, Gm20509, Dhrs4, Aire, Fbxl4, Peds1, Manbal,
Adipor2, Brd7, Kcnq1, Rhbdf2, Rela, Zdhhc5, Cacng1, Lrrc2, Gm3164, Dock10, Trpt1, Lzic, Mertk, Shf, Smim41, Ppie, Cstf3, Kdm5d, Lrrc4, Cbx5, Ppib, Snx32, Gcc2, Tor3a, Mpped2,
Inafm1, Lrrc25, Tapbp, Pop7, Hhatl, Noc3l, Scamp5, Coa3, Msantd1, Homez, Nrip2, Ska2, Mynn, Camk1, Fcsk, 4930408O17Rik, Fcho1, Sh2d1b1, Brd9, Ro60, Pacs1, Tubgcp3, Sec24a, Polr2g, Nup133,
Gca, Otx1, Evi2b, Pkn3, Dazap2, Adamts20, Snapc5, Ssc5d, Tgm2, Fkbp8, Rnasek, Cfap52, Hr, Mars2, Ice1, Gorasp1, Mrpl3, Snx4, Cacng6, Tdrd12, Serpinb6b, Fam199x, Lypd6, Pigl, Gon7,
Cdh15, Eomes, Rcan3, Jag2, Rnft1, Ccdc141, Psmd2, Cracr2b, Mettl16, Slc43a3, Bccip, Agbl4, Dph6, Clcn4, Pglyrp1, Coxfa4, Porcn, Smim17, Vmn1r4, Lpcat3, Slc38a10, Gm15737, Nfic, Rap2a, Plpp1,
Arhgap12, Gng10, Fam53b, Surf2, Capn1, Rfk, Ndufa2, Arx, Ovol2, Folh1, H1f1, Tap1, Tnfaip8, Tmem138, Pabpc5, Chfr, Scn9a, St6gal2, Zfp874a, Oxsr1, Nme7, Trim67, Reep3, Tcp11l1, Plpp7,
Col4a1, Zfp316, Zfp551, Osbpl7, Aatk, Ugt8a, Fbxl18, Tbc1d15, Scrn3, Cyp2c23, Tmt1a2, Tet1, Tmem125, Rps4x, Zkscan6, Bpi, Inka2, Ednrb, Tspan13, Tars1, Tcf4, Gm11060, Fam114a1, Dglucy, Foxd1,
Slc46a3, Bub1, Cmya5, Pimreg, E4f1, Psma2, Men1, Zar1, Sowaha, Pum3, Mta3, Lin28a, Yipf1, Neil1, Teddm2, Stac2, Cacnb2, Gid4, Tex19.2, Eif3k, Alox5ap, Arhgef7, Thpo, Gatm, Cripto,
Sap25, Lig4, Baiap2l2, Bbs10, Map1a, Cntrob, Snx18, Irf2, Tnfaip1, Hsd11b2, Nxt2, Gpx6, Slc30a5, Tceanc2, Serpine2, Mad2l1bp, Dusp19, Upf2, Ccdc80, Lipg, Pclaf, Alx3, Sdha, Aldh1a3, Xdh,
Plxna4, Drosha, Mageb18, Tspo, Dnajb13, Dbndd1, Stam2, Tbc1d10b, Prkcg, Ntan1, Oas1g, Ciao2a, Trpm3, Slc39a10, Hsf4, Thap4, Srp9, Hipk2, Sptb, Map3k4, Rnf220, Carns1, Afap1, Spata17, Fam98b,
Mtmr12, Rab39a, Pramel12, Adgre5, Mmp11, Tbc1d13, Elfn2, Colgalt2, Mrap, Gpcpd1, Kctd12b, Emc10, Zfp644, Cmpk1, Mmd2, Avpr1b, Tmem163, Atp5f1b, Pdlim4, Cish, Pcbp1, Hspa12b, Ptges, Rpn1, Cdc6,
Grik3, Nol12, Ppp1cc, Pi4k2a, Arl11, Runx2, Aox1, Med19, Cfap161, Nell1, Pard6a, Tmprss3, Prkx, Spmap2, Mtco1, Nbr1, Zc3h7b, Adamts14, Neurog1, Man1b1, Tsc22d3, Tpcn2, Zbtb17, Actr1b, Isl1,
Nudt16, Wnk2, Mia3, Neurl4, Bcdin3d, Aff2, Apex1, Ykt6, Soat1, Rbfox2, Daglb, Map3k1, Taf5l, Slc24a3, Got2, Ttyh2, Il3ra, Rtn2, Vav2, Spry1, Itgb6, Mafa, Adam9, Vill, Tubg2,
Eci2, Efna4, Unk, Eif3i, Chchd2l2, Slc26a11, Tef, Krt20, Trmt5, Pou3f2, Fxr1, Fbxo45, Skil, Ccdc73, Nlrp4f, Zfp771, Baiap2, Tmem51, Gramd1c, Ass1, Pcbd1, Tsr3, Clptm1, Cep170b, Nsun6,
Ccr10, Cdc26, Paip2, Senp3, Cdk4, Mrap2, Zfp112, Mfsd6, Cldn22, Sdk1, Stt3b, Pcdhga12, Mfap3, 6030498E09Rik, Stra6, H2bc14, Tnfrsf25, Ccdc169, Anxa2r2, Gatc, Cmbl, Fignl1, Orai1, Rae1, Chrdl1,
Slc38a12, Sumo1, Kdf1, Atpaf2, Npb, Plcl1, Ahsa2, Mrps30, Ufl1, Misp, Fam90a1b, Pwwp2a, Zfp974, Psmc3ip, Ccdc150, Anxa2, Actrt3, Ubxn10, St7l, Zswim3, Hdac11, Ccnd2, Filip1l, C730034F03Rik, Gdf1,
Klf13, Six3, Atg2a, Magi1, Kcnmb4, Tenm3, Noazfp, Abi2, Pyurf, Hebp1, Fkbp1b, Plekhs1, Heyl, Cstf1, Rbms1, Tmem271rt, Ugdh, Lrig3, Bcap31, Lrrc42, Sqle, Siral2, Cep20, Uox, Ccdc22,
Pabpc1, Psmd13, Tpbgl, Sfxn2, Tbc1d9, Spsb2, Dyrk4, Arl2, Zfp532, Cenpk, Cdc42ep4, Ciapin1, Pofut1, Ppil3, Oit3, Gnptab, Slc29a4, Tmem9b, Map9, Slc26a8, Mmp16, Mapk14, Zswim5, Gcn1, Matn2,
Smim26, Slc29a3, Cryab, Naa38, Efemp2, Htr2a, Dcst1, Shkbp1, Ube2r2, Atp6v0d1, Wfdc6a, Ciao1, Gpsm1, Pik3cg, Tspan32, Luzp1, Rrad, Raver1, Ppp3ca, Pja2, Mfsd2b, Kcnip2, Wdr91, Hoxa3, Prss48,
Rps20, Tbxa2r, Fgf10, Pacs2, Kctd11, Anapc5, Bag5, Il6ra, Nrn1l, Prss23, Crxos, Rictor, Fscn1, Qng1, Ap1g2, Slitrk3, Zfp597, Braf, Cryzl2, Kif18b, 4930522L14Rik, Fbh1, Polr3g, Atp5mf, Abraxas1,
Adgb, Ribc2, Fbxo34, Nprl2, Wnk4, Pheta2, Ccdc3, Zfp322a, Ipo13, Mfap1a, Slc35h1, Chst12, Chrnb2, Morc3, Itga1, Stxbp5l, Prkcb, Dap, Etv5, Clic5, Glb1, Ank, Ccl25, Phospho1, Fhod3,
Zfp872, Gins3, Lrrc63, Slc30a3, Rbm14, Mdh2, Sgsh, Cdip1, Ercc5, Fbxo4, Zfp275, Cd2, Nelfe, Gm49486, Tbcb, B4galt6, Trrap, Prss34, Smc1b, Lonrf3, Pcnp, Meaf6, Uvssa, Nono, Gpx3,
Ssmem1, Erg28, Dab1, Abhd14b, Cog1, Zfp786, Pbrm1, Ca13, Chst5, Raet1e, Ikzf3, Ttll11, Fibp, Kctd10, Dag1, Gm5134, Sarnp, Calcr, Cdc34, Whamm, Rbm12, Ankrd45, Clip3, Dars1, Samd5,
Dcaf11, Crebl2, Haao, Adam5, Hira, Hmgcl, Dbil5, Pax6, Slc22a20, Adipor1, Bhlhe40, Rpl18a, Cpne9, Otub1, Zbtb32, Slc22a4, Slitrk4, Mipol1, F2rl1, Ripk2, Gdf11, Sdf4, Akap5, Vwa5b1, C1ql1,
Gramd4, Abcc1, Tgfbi, Mff, Sec11c, L3mbtl2, Eif5a2, Rigi, Fastkd2, Speg, Pnpt1, Adamts4, Las1l, Cacna1g, Maged2, Eif4a2, Selp, Gm11733, Arl14ep, Tspyl1, Pabpc6, Lamp5, Psmb5, Kdelr1, Sack1f,
Cd28, Nrg2, Pus7, Cib1, Slc22a14, Yars1, Kcnq2, Sphk2, Asic1, Trpc7, Nfkb2, Trim59, Igf2bp2, Timp2, Recql5, Ttc8, Gstcd, Cryge, Napa, Ethe1, Rbm17, Lbx2, Mtarc1, Mcrip1, Zfp867,
Foxc1, Ang2, Kbtbd2, Zfp770, Inhca, Fcgr3, Adamts2, Elp5, Ccdc184, Insl6, Ppp2r5a, Txnl4a, Gucd1, Slc7a14, Ccpg1, Fmn1, Fdxacb1, Cdyl2, Foxc2, Ptcd3, Tlcd3a, Hnrnph1, Mrps12, Zfp984, Rpap1,
BB014433, Hspa4l, Zfp799, Pcdhgc3, Nrde2, Tmem200b, Rnf113a1, Gps1, Pias3, Zfp346, Otud1, P2rx2, Ppp2r5d, Castor2, Tmem87b, Angpt2, Mapk8, Rabep1, Ccdc13, Alkbh4, Prpf8, Zfp382, Art3, Nthl1, Marf1,
Rbbp8, Scn1b, Pramel13, Dmap1, Gm14137, Ppp2cb, Elovl2, Hmgcll1, Micu2, Glyctk, Atp5mk, Spag5, Troap, Fam234b, Hsd17b12, Kif3b, Arl8a, Cdh11, Ccnb2, Hsp90ab1, Gtpbp8, Arsi, Lrriq1, Gcnt2, Zfp46,
Gpha2, Drc7, Lta, Gstm6, Lat, Gpr139, Malsu1, Ppp1r1a, Tnk1, Ccr5, Inafm2, Fchsd2, Fam228a, Slc25a11, Jmjd6, Ankrd27, Ppp1r8, Shprh, Hnrnpk, Ahctf1, Pfn4, Zbtb11, Adar, Slc46a1, Zfp748,
Ifi205, Ubald2, Ehd1, Tlr2, Rab31, Elovl6, Mab21l3, H2ac11, Hk1, Dynlt2b, Begain, Lingo3, Bdnf, Mpp2, Amn, Gbp8, 4930544D05Rik, Armcx4, Cdc42, Unc5a, Ak6, Ifrd2, Rom1, Usp15, Arid3b,
Gpld1, Dcbld1, Hdx, Ahdc1, Lsg1, Klhl29, Ndor1, Wdr53, Pradc1, Smpdl3b, Cops7a, Gdap2, Tdrp, Kif4, Egfem1, Clasp2, Eif2b2, Grina, Brd4, Xpo6, Mettl24, Zfpm2, S1pr3, Tmem196, Cimip2a,
Mtcl3, Fam20b, Gm16181, Cdadc1, Ift20, Popdc3, Atp6v0c, Dmrta1, Col3a1, Morn3, Ncbp2, Pcmtd2, Ptp4a1, Elmod1, Hs3st2, Fezf2, Relt, Armcx3, Egr1, Mrpl11, Kdm8, Tyw5, Chpf2, Zfp7, Tlcd5,
Ddx4, Ptprg, Cpt1c, Asnsd1, Poc1a, Exosc5, Cbln2, Psmb2, Fnip2, Sgk3, Auts2, Chrd, Ramac, Aph1b, Fbxo21, Acvr1c, Nrxn3, Atat1, Nbeal1, Tmsb4x, Tmem80, Ccdc71l, Qrich1, Cbll1, Terf1,
Ca2, Bet1, Fam43a, Efhc2, Fbxo33, Stard9, Arfgap3, Phrf1, Prkcd, Trmt11, Lin7c, Ankrd33b, Wdr82, Tmem129, Pde8a, Clstn2, Apela, Gamt, Cenpf, Klc3, Edil3, Hyou1, Dhx9, Fbxo24, Ift122,
Marchf8, Kcng2, Iqgap2, Tgoln1, Marchf9, Foxm1, Abce1, Gak, Mael, Rpl12, Cnpy4, Nisch, Col8a2, Atm, Smg9, Fank1, Chordc1, Zfp207, Ptgfrn, Pck1, Tmem179b, Lpar3, Casc3, Hspbap1, Slc35d2,
Adgrg6, Rchy1, Serpini1, Cap2, Rdh14, Esd, Nipbl, Evi5, Dagla, Gpd2, Armc6, Pcx, Fbxo31, Kcnj2, Ccdc8, 9230112D13Rik, Noct, Fxyd1, Nploc4, Mthfsl, Anapc15, Zfand6, Zfp266, Ripk3, Wasf2,
Vwc2, Ube2h, Il1rap, Styk1, Ngrn, Efr3a, Fech, Cfd, Ikzf4, Sectm1b, Gnai2, Prpf4b, Tmt1a3, Stau1, Rbm22, Haus8, Atf2, Egr2, Rbms2, Gmppb, Riok3, Pdzrn3, Bcl2l12, Pllp, C1rb,
Grk1, Orc5, Pold1, Cd44, Tcaim, Spdl1, Ahnak, Tnnc1, Rps6kc1, Fam149b, Otud5, Folr1, Fibcd1, Gm14418, Ebp, Usp18, Ndufv2, Nefm, Thoc7, Saal1, Atp2c2, Stx4a, Sipa1, Atxn10, Taf13,
Hmx2, Opn3, H2ax, Dnajc16, Dmd, Ncmap, Sack1d, Dusp5, Arpc3, Septin6, Trim34a, Zfp68, Uri1, A930004D18Rik, Vps37a, Stat5b, Rpp30, Tmie, Pik3ca, Uqcc6, Aprt, Gm26620, Parva, Prkcq, Atad1,
Glra1, Hivep2, Mtnd2, Acvr1b, Tubg1, Slc66a1, Cilk1, Nsmce1, Rnf139, Sppl3, Cdx1, Adh1, Tmub2, Adam22, Pank3, Ftsj3, Snrpd3, Dyrk1a, Dzip1, Golga5, Cdc42bpg, Entrep3, Zfp612, Arnt, Ttll13,
Slc25a44, Phc2, Syngr4, Rps21, Cntnap3, Plaur, Supt16, Amdhd2, Slc26a5, 4933406P04Rik, Tro, Itgb4, Cldn9, Setd1a, Mtmr9, Iqub, Pld6, Rnf225, Fxyd4, Dnajb14, Mrpl46, Gfpt2, Skap2, Tada3, Guk1,
Dkkl1, Caskin1, Tle1, Hlx, Rps6kb2, Arhgef5, Ryr3, Jazf1, Jade3, Hcn1, Abcb4, Spaca7b, Lyrm9, Plscr3, Nfia, Hspa13, Ccn5, Srrm1, Rttn, Tert, Sgpp1, B9d2, Rab43, Vapb, Gpr157,
Trmt2b, Cd247, Gm20403, Ppm1e, Nup43, Gbe1, Plpbp, Ttc24, Npy2r, Usp13, Sdc2, Klf8, Krt15, Btbd10, Garin1b, Itgb8, Plppr3, Rab5b, Alg12, Txn1, Med15, Gal3st1, Rundc3a, Psmd3, Vars1,
Arl6ip5, Smurf2, Tmem176a, Ube2o, Nkrf, Gpr39, Nfrkb, Srrm2, Gch1, Trpa1, Cnot10, Rfc1, Ccdc174, Pla2g6, Nxph3, Trub2, Limch1, Matr3, Grn, Ap5m1, Tspyl4, Lipa, Lhfpl3, Tbc1d1, Fam184a,
Trdmt1, Pygb, Scn2b, Gad1, Pde7b, Smox, Upk3a, Arhgef40, Hspa14, Inca1, Slc10a4, Sult2a4, Cwc25, Ercc6l2, Nbn, Slc4a5, Ppp4r3a, Celf3, Nsa2, Pink1, Lin37, Mta1, Nifk, Cmah, Mcoln1,
Snap25, Shoc2, Tmem160, Pcca, Slc35a4, Cfap58, Cdkl1, Ube2k, Rpl13, 4933408J17Rik, Bcap29, Bcar3, Pdgfra, Tpd52l2, Rab7b, Acsl1, 4933427D14Rik, Cibar2, Nfkb1, Mcub, Prpf18, Ehmt1, Thrsp, Slc25a27, Ilf3,
Otop2, Etl4, Pggt1b, Kitl, Srgap3, Nus1, Actr2, Mrpl58, Pnpla3, Col9a3, Ap3s2, Slc2a10, Aurkc, Lrrc20, Bpifb5, Ap5s1, Ddb1, Utp11, Trpc5, Zfp661, 4930503L19Rik, Lrriq3, L2hgdh, Zfp1007, Fut9,
Tada1, Wwp1, Dad1, Ghitm, Gabarapl1, Septin10, Tmem102, Ccng2, Sgcg, Wtap, Hint3, Pdia4, Suz12, Slc25a4, Dnajc11, Lztr1, Sphk1, Mlxipl, Cdh4, Mettl25, Adprh, Pcsk2, Tbx15, Chd1, Evl,
Kif2a, Plekhh3, Gns, Insm2, Rangap1, Mcl1, Cacna1a, Usp36, Pxn, Fgfr1op2, Fancg, Mcemp1, Aif1l, Arsk, Plxnc1, Cdkn1b, Cmtm4, Pla2r1, Lpcat4, Rnf13, Itga7, Ctsb, Unc5b, Katnal1, Gfi1b,
Usp30, Nelfcd, Pdcl2, Stab2, Rpa1, Ap4b1, Cdk12, Csrp2, Odf2, Hhip, She, Rph3a, Krtcap3, Akt1s1, Mrpl39, Ap3m2, Stim2, Parp12, Nup42, Vps37d, Tmem184b, Foxp4, Zkscan3, Khdrbs2, Ackr3,
Rarres1, Cytip, Hdlbp, Tpi1, Kat2a, Cyb5rl, Plcb2, Psip1, Eif3j2, Cdc42se1, Dhcr7, Med22, Gprc5b, Eeig1, Plod2, Ngf, Naa25, Psme3, Slc38a6, Azin2, Grid2ip, Wdpcp, H3c2, Jtb, Ccdc69,
Mbd2, Vps54, Bbof1, Jmjd7, Cdca3, Gbx1, Dhx15, Ddx18, Urm1, Pcdhga8, Acot7, Afap1l2, Cdcp1, Rpl7a, Cenpo, Heca, Zfp672, Wdr86, Samd12, Ybx3, Nudt18, Zfp458, Tpt1, Slc9d1, Mrpl35,
Vgll2, Pus7l, Hgs, Gata3, Casp8, Sh3kbp1, Utp18, P2rx6, Apoh, Gale, Adamtsl4, Pcid2, Prnp, Sp9, Mrpl40, Pvr, Tgfbr2, Atp5mc1, Usp5, Cdk8, Entpd6, Ddit4l, Cyp4f13, Rab5a, Bmp3,
Pkd1l3, Gm973, Armc9, Hmcn1, Rnf41, Plin4, Fam216a, Brme1, Cdhr1, Itfg2, Plcb1, Ptgr1, Mis18bp1, Hycc1, Chpf, Fam220a, Ptpn14, Mreg, Mxi1, Bin3, Nfu1, Prom2, Cdkn2aip, Cenpl, Snph,
Marchf2, Xkr5, Mapre1, Klhl18, Smg1, Hormad1, Rsrp1, Enho, Arrdc5, Metap1d, Tbcc, Cdh1, Slc48a1, Ccdc158, Clec12a, Nasp, Lemd1, Megf8, Zswim1, P3r3urf, Inpp1, Hdgfl2, Zmpste24, Snap29, Nacad,
Dnajc14, Spock1, Ccdc83, Rpl9-ps1, Krcc1, Atp6v0b, Patl1, Crabp1, Hectd1, Ap1g1, Ift70a1, Sir2l1, Pdzrn4, Plcg1, Gja3, Gmppa, Lama5, Psma6, Nfatc4, Pdcd6, Rsph1, Tmem95, Ppm1n, Eml6, Atf6b,
Rbbp4, Marcks, Entrep2, Mllt1, Rgmb, H4c1, Mospd1, Ppp2r2b, S100a13, Fuom, Actr6, Dnaja1, Ect2, Chtf18, Lmntd1, Dusp10, Islr2, Fbxo30, Pcnx3, Mindy3, Abcd4, Prxl2c, Dhx35, Idh3b, Srgap1,
Atg4a, Impa2, Mc1r, Gm20695, Gna12, Tmem68, Bmp7, Wdfy3, Tnni3, Slc6a2, Hap1, Gm10392, Ccdc112, Mt3, Esco1, Hsf1, Lrrc56, Gm10382, Clvs2, Bop1, Cdk15, Fcer1g, Mroh7, Ddx60, Spcs3,
Ccdc81, Ndufa5, Lhx4, Slc6a1, Gng4, Ndufb4, Pak6, Grk5, Sfi1, B3gat1, Cadm1, Pet117, Srd5a1, Cops9, Lime1, Nme4, 4930535I16Rik, Nmnat2, Taco1, Insig1, Hnrnpa2b1, Ufm1, Cda, Galnt3, Kif1b,
Adamts10, Gm42957, Mmp9, Golph3, Garre1, Mib1, Mmp14, Mtmr2, Diaph2, Ephx1, Slc16a11, Scn7a, Trib2, Cacna1e, Afmid, Becn1, Txndc17, Gpnmb, Rin1, Adnp2, Dele1, Rhoq, Wdcp, Klc2, Rfx1,
Akr1c19, Sec23a, Tmem82, Aqp11, Lcmt1, Cct2, Tc2n, Dapk3, Tmem53, Clba1, Tmx1, Hey2, Znrf2, Bag6, Gm6658, Slc27a4, Dennd6b, Atp8b1, Vps29, S100a4, Larp4b, Ncstn, Qtgal, Htr1f, Rlf,
Poli, Fosb, Cplx4, Dpt, Kmt5b, 1700102P08Rik, Sfpq, Ece1, Ccl17, Suv39h1, Cyp2s1, Gpr3, Cbx1, Bag3, Gm14305, Vezf1, Mme, Phyhip, Ivns1abp, Usp35, Panx1, Agbl3, Lrp3, H2bc4, Tspan4,
Lnpep, Eprs1, Atp5f1c, Dnmt1, Map1b, Opa3, Rnf39, Tab3, Ppp4r1, Gata4, Atp11b, Ppard, Ctso, Fgd1, Mctp1, Rab3il1, Gabpb2, Ift172, Lgals9, Lrig1, Usp9x, Rpl34, Elf1, Tex261, Mvp,
Myl4, Pisd, Cpne5, Pcolce, Chic2, Ccna2, Nck2, Ndel1, Chn2, Brca2, Prdm1, Lrrtm1, Cdk7, Cep76, Dars2, Myl12a, Scyl2, Opcml, A630001G21Rik, Gstm5, Cavin2, Tmem218, Frg2f1, Plek, C2cd3,
Lca5, Tor1aip1, Odc1, Loxl1, Mbp, Igfbp7, Minpp1, Znhit2, Prkab2, Zfp119a, Agtr1b, Slc38a9, Tnik, Plcxd3, Gfm1, Mgst3, Madcam1, Ralgapa1, Wdr24, Wdr38, Tha1, Hoxb6, Kansl1l, Fstl5, Bax,
Arxes2, Ndrg4, Prkn, Manf, Fam171b, Gabbr2, Alox5, Zmynd10, Mier3, Gm10778, Coq4, Aldh16a1, Cr2, Irs1, Gadd45b, Tefm, Dpp6, Spryd3, Fcrlb, Ncbp2as2, Pm20d2, Smo, Pnpla2, Tfg, Msi2,
Trnp1, Mtx1, Fgf14, P2ry1, Mon2, Stpg1, Klhdc1, Bphl, Rad18, Accs, H2bc9, Psmb3, Shld1, Apoa1, Tmem101, Acyp2, Tmem178b, Msrb1, Nadk2, Pnkd, Cbln1, Igdcc3, Aqr, Zfp830, Magee2,
Ly6g6e, Scamp2, Cul1, Bag1, Satb2, Tmem115, Pgk1, Rnf10, Thap3, Pals1, Pcdha6, Pttg1, Trmt10b, C1d, Nucks1, Camkk2, Ism1, Morc4, Aldh3b3, B3glct, Nkapl, Prmt6, Dnm3, Cgrrf1, Bnc2,
Dmrt1, Greb1, Rps8, Kcnj5, Galnt14, Fyb2, Skor2, Maml1, Gabra4, Lrriq4, Slc5a2, Rgs14, Ihh, Kcnip1, Zfp185, Top3a, Mon1b, Kif20a, Col16a1, Mthfd2l, Pigyl, Il33, Txk, Fam98a, Zfyve27,
G430095P16Rik, Ak2, Syf2, Ncf1, Acad10, Lsm1, Tgfb2, Ints14, Adra1a, Paf1, Rilpl2, Prkd1, Gm20696, Igsf1, Tshz3, Wdr76, Gnpnat1, Nlgn3, Elp6, Rexo2, Cbx6, Cdc42ep5, Hoxb5, H2ac20, Ppil1,
Hrh1, Papolb, Pnrc2, Mrpl2, Mgat4a, Cebpzos, Cnih3, Nxph2, Tdrd3, Saxo2, Iqsec2, Per2, Cyp1b1, Tet3, Ecsit, Dus1l, Gm28043, Uprt, Lrp12, Nln, Rpusd1, Eny2, Atp6v1g2, Smtnl2, Nsmf,
Plac1, Tmem41a, Acly, Il4i1, Rnf8, Lpxn, Tmem62, Gm20441, Gfus, Naxe, Ric1, Fam72a, Trappc10, Nt5dc1, Tmem74b, Ostc, B4galt5, Ap2b1, Cfap100, Zdhhc14, Lap3, Pgp, Ptpn20, Cimip5, H2ac13,
Fam3a, Gm26938, Trmt1l, Rbis, Ccser2, Mok, F2rl2, Rab4a, Jakmip3, Pbx4, Frat2, Atp1b1, Rbm7, Fndc3a, Kif3c, Ddx46, Farp2, Hibch, Ctnnbl1, Emc1, Zfp977, Rab19, R3hcc1l, Dcaf8, Lurap1,
Zranb1, Ube2g1, Dppa2, Defb29, Aph1a, Pacc1, Atp6v0a4, Prr36, Atp6v0a1, Slc6a7, Tafa5, Ppp1r2, Kdr, Sgsm1, Cdh7, G2e3, Chid1, Usp19, Sccpdh, Wdr62, Ccdc122, Parvb, Ipo11, Adgrl2, Eif2ak2
